Gene set: abnormal lymph node medulla morphology
Species: Mus musculus (genes given as human orthologs)
Database: Harmonizome dataset MPO Gene-Phenotype Associations
Description: any structural anomaly in the area of the lymph node through which lymph leaves the node; it contains macrophages and antibody-secreting plasma cells (Mammalian Phenotype Ontology, MP_0002348)
Link: http://www.informatics.jax.org/searches/Phat.cgi?id=MP:0002348
Set type: phenotype
Association: gene-phenotype associations from phenotyping studies of knockout mice
Measurement: association by various assays depending on phenotype

Genes (9):
- CDKN2C (cyclin dependent kinase inhibitor 2C)
- CEBPB (CCAAT enhancer binding protein beta)
- CTSV (cathepsin V)
- CXCR2 (C-X-C motif chemokine receptor 2)
- FOXP3 (forkhead box P3)
- FZD9 (frizzled class receptor 9)
- HR (HR lysine demethylase and nuclear receptor corepressor)
- IKZF1 (IKAROS family zinc finger 1)
- IL10RB (interleukin 10 receptor subunit beta)
